Organism: Homo sapiens
Source: DisGeNET, curated associations
Class: Disease or Syndrome

Associated genes (36):
- IL13 (interleukin 13): score 0.70; CTD; 2 papers
- IL4 (interleukin 4): score 0.60; CTD; 3 papers
- TSLP (thymic stromal lymphopoietin): score 0.60; CTD; 3 papers
- FLG (filaggrin): score 0.50; CTD; 4 papers
- OVOL1 (ovo like transcriptional repressor 1): score 0.45; CTD; 1 papers
- CARD11 (caspase recruitment domain family member 11): score 0.44; CTD; 2 papers
- GLB1 (galactosidase beta 1): score 0.43; CTD; 1 papers
- ZNF365 (zinc finger protein 365): score 0.41; CTD; 1 papers
- IFNG (interferon gamma): score 0.40; CTD; 1 papers
- IL1B (interleukin 1 beta): score 0.40; CTD; 1 papers
- IL5 (interleukin 5): score 0.40; CTD; 2 papers
- IL6 (interleukin 6): score 0.40; CTD; 1 papers
- IL10 (interleukin 10): score 0.40; CTD; 1 papers
- CCL17 (C-C motif chemokine ligand 17): score 0.40; CTD; 1 papers
- CCL22 (C-C motif chemokine ligand 22): score 0.40; CTD; 2 papers
- STAT6 (signal transducer and activator of transcription 6): score 0.40; CTD; 1 papers
- IL33 (interleukin 33): score 0.40; CTD; 1 papers
- IL31 (interleukin 31): score 0.40; CTD; 1 papers
- CCL5 (C-C motif chemokine ligand 5): score 0.39; CTD; 1 papers
- PPARA (peroxisome proliferator activated receptor alpha): score 0.37; CTD; 1 papers
- CXCL10 (C-X-C motif chemokine ligand 10): score 0.35; CTD; 1 papers
- CCL11 (C-C motif chemokine ligand 11): score 0.35; CTD; 1 papers
- CCR3 (C-C motif chemokine receptor 3): score 0.34; CTD; 1 papers
- S100A8 (S100 calcium binding protein A8): score 0.33; CTD; 1 papers
- EMSY (EMSY transcriptional repressor, BRCA2 interacting): score 0.33; CTD; 1 papers
- ACTL9 (actin like 9): score 0.33; CTD; 1 papers
- CXCR3 (C-X-C motif chemokine receptor 3): score 0.32; CTD; 1 papers
- MAPK8 (mitogen-activated protein kinase 8): score 0.32; CTD; 1 papers
- SELE (selectin E): score 0.31; CTD; 1 papers
- CCDC80 (coiled-coil domain containing 80): score 0.31; CTD; 1 papers
- CCR5 (C-C motif chemokine receptor 5): score 0.30; CTD; 1 papers
- CCL24 (C-C motif chemokine ligand 24): score 0.30; CTD; 1 papers
- SLC11A1 (solute carrier family 11 member 1): score 0.30; CTD; 1 papers
- VNN2 (vanin 2): score 0.30; CTD; 1 papers
- VNN1 (vanin 1): score 0.30; CTD; 1 papers
- IFNL3 (interferon lambda 3): score 0.30; CTD; 1 papers

Disease: Dermatitis, Atopic
UMLS: C0011615
